Organism: Homo sapiens
Source: Harmonizome dataset GO Biological Process Annotations 2015
Set type: biological process

Genes (87):
ABL1, ABL2, ADCY1, ADCY2, ADCY3, ADCY4, ADCY5, ADCY6, ADCY7, ADCY8, ADCY9, ADCYAP1R1, ADRA1A, AGT, AGTR1, ANG, ANGPTL3, ANXA1, APOC2, ARF4, ARL1, AVPR1A, AVPR1B, BICD1, C5AR1,
CAMK4, CCL5, CCN1, CREB1, EDNRA, EGFR, ESR1, FGF2, FGFR1, FGFR2, FGFR3, FLT1, GNA13, GNA15, GNAQ, GPR55, GRK2, HTR2A, HTR2B, ITK, ITPR1, ITPR2, ITPR3, KIT, LPAR1,
LPAR2, LRP1, MS4A2, NGF, NMUR1, NMUR2, NTRK1, PDE1A, PDE1B, PDE1C, PDGFRA, PDGFRB, PDPK1, PLA2G1B, PLA2G5, PLA2R1, PLCB2, PLCG1, PPT1, PRKACA, PRKACB, PRKACG, PRKAR1A, PRKAR1B, PRKAR2A,
PRKAR2B, PRKCA, PRKCD, PRKCE, PRKCG, PRKCZ, RASGRP4, RGS2, S1PR4, SELE, SNCA, TXK

Gene set: regulation of phospholipase activity
Any process that modulates the frequency, rate or extent of phospholipase activity, the hydrolysis of a phospholipid. (Gene Ontology, GO_0010517)
Link: http://amigo.geneontology.org/amigo/term/GO:0010517
